Organism: Caenorhabditis elegans
Source: WormEnrichr library GO Biological Process AutoRIF
Set type: genes linked to the term through PubMed papers that mention both

Genes (27):
- hmr-1 (Cadherin-related hmr-1)
- wve-1 (WH2 domain-containing protein;Wiskott-Aldrich syndrome protein family member)
- ttr-11 (Transthyretin-like family protein)
- idhg-1 (Isocitrate dehydrogenase)
- dlg-1 (Disks large homolog 1)
- chs-1 (Chitin synthase chs-1)
- nlg-1 (Carboxylesterase type B domain-containing protein;Neuroligin-1)
- ced-7 (ABC transporter ced-7;ABC transporter domain-containing protein)
- clr-1 (Receptor-type tyrosine-protein phosphatase;protein-tyrosine-phosphatase)
- pgp-4 (P-GlycoProtein related)
- cbd-1 (Chitin-binding domain protein cbd-1)
- pgp-1 (Multidrug resistance protein pgp-1)
- perm-2 (uncharacterized protein)
- perm-4 (PERMeable eggshell)
- hmp-1 (Alpha-catenin-like protein hmp-1;Vinculin)
- egg-1 (LDL receptor repeat-containing protein egg-1)
- act-2 (Actin-2)
- sod-5 (Superoxide dismutase)
- pgp-12 (P-GlycoProtein related)
- unc-6 (Netrin unc-6)
- pgp-13 (P-GlycoProtein related)
- unc-40 (Netrin receptor unc-40)
- dpy-19 (C-mannosyltransferase dpy-19)
- rme-1 (Dynamin-type G domain-containing protein)
- mbk-2 (Dual specificity tyrosine-phosphorylation-regulated kinase mbk-2)
- vab-9 (Transmembrane protein 47)
- ced-3 (Cell death protein 3 subunit p17)

Set: glycoprotein catabolic process (GO:0006516)
